Relations of Homo sapiens SLC23A3 in curated interaction databases, through Pathway Commons

SLC23A3 interacts with IGF1R (IntAct/BioGRID) [PMID 20368287]; PRODH (IntAct/BioGRID) [PMID 28514442, 33961781].